# negative regulation of Notch signaling pathway

Organism: Rattus norvegicus
Source: Gene Ontology annotations
Aspect: biological process
Evidence codes: IBA biological aspect of ancestor; IDA direct assay; IEA electronic annotation; IMP mutant phenotype; ISO sequence orthology; ISS sequence or structural similarity

Any process that stops, prevents, or reduces the frequency, rate or extent of the Notch signaling pathway.

Genes annotated directly (22):
- Gdpd5 (glycerophosphodiester phosphodiesterase domain containing 5): acts upstream of or within, ISO | involved in, ISO
- Arrb1 (arrestin, beta 1): involved in, ISS; IBA; ISO
- Chac1 (ChaC glutathione-specific gamma-glutamylcyclotransferase 1): involved in, ISS; IEA; ISO
- Lfng (LFNG O-fucosylpeptide 3-beta-N-acetylglucosaminyltransferase): involved in, ISS; ISO
- Dll1 (delta like canonical Notch ligand 1): involved in, IBA
- Mmp14 (matrix metallopeptidase 14): involved in, ISS; IEA; ISO
- Arrdc1 (arrestin domain containing 1): involved in, ISS; IEA; ISO
- Dlk1 (delta like non-canonical Notch ligand 1): acts upstream of or within, ISO | involved in, IBA; IEA; ISO
- Rfng (RFNG O-fucosylpeptide 3-beta-N-acetylglucosaminyltransferase): involved in, IMP PMID:11165380
- Dll4 (delta like canonical Notch ligand 4): involved in, IBA; ISO
- Rita1 (RBPJ interacting and tubulin associated 1): involved in, ISS; IBA; ISO
- Zbtb7a (zinc finger and BTB domain containing 7A): involved in, ISS; ISO
- Nrarp (Notch-regulated ankyrin repeat protein): acts upstream of or within, ISO | involved in, IBA; IEA
- Dlk2 (delta like non-canonical Notch ligand 2): acts upstream of or within, ISO | involved in, IEA; ISO
- Dll3 (delta like canonical Notch ligand 3): involved in, IDA PMID:16144902; IBA
- Hif1an (hypoxia inducible factor 1 subunit alpha inhibitor): involved in, IBA; IEA; ISO
- Neurl1 (neuralized E3 ubiquitin protein ligase 1): involved in, IEA; ISO
- Kctd1 (potassium channel tetramerization domain containing 1): involved in, ISS; ISO
- Rita1l1 (RBPJ interacting and tubulin associated 1 like 1): involved in, IBA
- ENSRNOG00000063241: involved in, IBA
- Hey2 (hes-related family bHLH transcription factor with YRPW motif 2): involved in, IEA; ISO
- Bend6 (BEN domain containing 6): acts upstream of or within, ISO | involved in, IEA; ISO

Genes annotated directly: acts upstream of or within, ISO (12):
Bcl6, Bmp7, Dlx1, Dlx2, Egfl7, Gata2, Herc2, Kctd10, Lrrk2, Nfkbia, Notch4, Slc35c1

Genes annotated directly: involved in, ISO (9):
Fbxw7, Mir1224, Mir200c, Mir141, Tspan15, Ovol2, Cbfa2t2, Hey1, Ccnc

Identifier: GO:0045746
Synonyms: down regulation of Notch signaling pathway; down-regulation of Notch signaling pathway; downregulation of Notch signaling pathway; negative regulation of N signaling pathway; negative regulation of N signalling pathway; negative regulation of Notch signalling pathway
Parent terms: is a regulation of Notch signaling pathway; is a negative regulation of signal transduction
Regulates: negatively regulates Notch signaling pathway
